Organism: Xenopus laevis
Source: Gene Ontology annotations
Aspect: biological process
Evidence codes: IDA direct assay; ISS sequence or structural similarity

Genes annotated directly (2):
- zfp36l2.L (ZFP36 ring finger protein-like 2 L homeolog): acts upstream of or within, ISS
- zfp36l2.S (ZFP36 ring finger protein-like 2 S homeolog): acts upstream of or within, IDA PMID:11279239

Further genes annotated to more specific terms (4):
- edc3.L (enhancer of mRNA decapping 3 L homeolog)
- edc3.S (enhancer of mRNA decapping 3 S homeolog)
- edc4.L (enhancer of mRNA decapping 4 L homeolog)
- edc4.S (enhancer of mRNA decapping 4 S homeolog)

GO term: nuclear-transcribed mRNA catabolic process, deadenylation-independent decay
A pathway of degradation of nuclear-transcribed mRNAs that proceeds through a series of steps that is independent of deadenylation, but requires decapping followed by transcript decay, and that can regulate mRNA stability.
Identifier: GO:0031086
Synonyms: deadenylation-independent mRNA decay; deadenylylation-independent mRNA decay; mRNA breakdown, deadenylation-independent decay; mRNA catabolic process, deadenylation-independent; mRNA catabolic process, deadenylylation-independent; mRNA catabolism, deadenylation-independent
Parent terms: is a nuclear-transcribed mRNA catabolic process
Child terms with annotated genes: deadenylation-independent decapping of nuclear-transcribed mRNA (4)
